negative regulation of transforming growth factor beta receptor signaling pathway
Caenorhabditis elegans, Gene Ontology annotations

Any process that stops, prevents, or reduces the frequency, rate or extent of any TGF-beta receptor signaling pathway.

Identifier: GO:0030512
Synonyms: down regulation of transforming growth factor beta receptor signaling pathway; down-regulation of transforming growth factor beta receptor signaling pathway; downregulation of transforming growth factor beta receptor signaling pathway; negative regulation of TGF-beta receptor signaling pathway; negative regulation of TGFbeta receptor signaling pathway; negative regulation of transforming growth factor beta receptor signalling pathway
Parent terms: is a regulation of transforming growth factor beta receptor signaling pathway; is a negative regulation of transmembrane receptor protein serine/threonine kinase signaling pathway
Regulates: negatively regulates transforming growth factor beta receptor signaling pathway
Aspect: biological process
Evidence codes: IGI genetic interaction

Genes annotated directly (4):
- bra-1 (MYND-type domain-containing protein): involved in, IGI with daf-7 PMID:11353865
- che-3 (Cytoplasmic dynein 2 heavy chain 1): involved in, IGI with WB:WBVar00142776 PMID:11677050
- egl-4 (cGMP-dependent protein kinase;cGMP-dependent protein kinase egl-4): involved in, IGI with daf-3 (happens during response to starvation) PMID:24854345
- lon-2 (LONg): involved in, IGI with dbl-1 PMID:17240342; IGI with sma-6 PMID:17240342
